# POLR2AphosphoS5_G1E_mm9_3

Organism: Mus musculus (genes given as human orthologs)
Source: Harmonizome dataset ENCODE Transcription Factor Binding Site Profiles
Set type: transcription factor binding site profile
Association: gene-transcription factor binding site profile associations by binding of transcription factor near transcription start site of gene in cell line
Measurement: transcription factor DNA-binding by ChIP-seq

Genes (3600):
AAMDC AARS1 AASDH AASDHPPT AATF ABCA1 ABCB6 ABCB8 ABCC10 ABCE1 ABCF1 ABCF2 ABCG4 ABHD1 ABHD11 ABHD12 ABHD18 ABI1 ABRACL ACADM ACADVL ACAP3 ACAT2 ACBD5 ACD
ACHE ACIN1 ACLY ACO1 ACO2 ACOT13 ACOT8 ACSL3 ACSL5 ACSS1 ACTB ACTG1 ACTL10 ACTMAP ACTR10 ACTR1B ACTR3 ACTR8 ACY1 ACYP1 ADAM17 ADAT1 ADAT3 ADCK1 ADCY7
ADD1 ADGRE5 ADGRG3 ADH5 ADHFE1 ADI1 ADIPOR1 ADK ADNP ADPGK ADPRH ADRA2A ADRB2 AFF1 AFG2A AFMID AFTPH AGBL2 AGBL5 AGER AGFG2 AGGF1 AGL AGPAT1 AGPAT4
AGPAT5 AGTPBP1 AHSA1 AHSA2P AIRIM AJM1 AKAP1 AKAP5 AKAP8 AKAP8L AKR1B10 AKT1 AKT1S1 ALAD ALDH16A1 ALDH18A1 ALDH9A1 ALG11 ALG14 ALG2 ALG3 ALG5 ALG8 ALG9 ALKBH1
ALKBH7 ALKBH8 ALPK3 ALS2 AMD1 AMD1P2 AMDHD2 AMH AMIGO3 AMMECR1L AMN1 AMPD2 ANAPC1 ANAPC10 ANAPC13 ANAPC15 ANAPC16 ANAPC2 ANAPC5 ANGPTL6 ANKFY1 ANKHD1 ANKLE1 ANKLE2 ANKMY2
ANKRD10 ANKRD11 ANKRD12 ANKRD13A ANKRD13C ANKRD13D ANKRD17 ANKRD36 ANKRD37 ANKRD49 ANKZF1 ANLN ANP32A ANP32E ANTKMT ANXA7 AOC2 AP1G1 AP1M1 AP2M1 AP3B1 AP3M1 AP4M1 AP4S1 APBB1IP
APBB3 APEH APEX1 APEX2 APIP APLF APLP2 APOBR APOE APOM APPBP2 APRT APTX ARAP3 ARB2A AREL1 ARF4 ARF6 ARFGAP3 ARFIP2 ARGLU1 ARHGAP1 ARHGAP11A ARHGAP12 ARHGAP35
ARHGAP4 ARHGAP45 ARHGDIA ARHGDIB ARHGEF39 ARID1A ARID1B ARID2 ARID3A ARID4A ARID5A ARIH1 ARIH2 ARL15 ARL16 ARL2 ARL2BP ARL4A ARL4D ARL5B ARL6 ARL6IP1 ARL6IP6 ARL8A ARMC6
ARMC8 ARMC9 ARPC2 ARPC4 ARPC5L ARRB1 ARRDC2 ARRDC3 ARSA ASB1 ASCC1 ASF1B ASH2L ASNS ASPH ASPM ASRGL1 ASXL1 ASXL2 ATAT1 ATF1 ATF2 ATF4 ATF5 ATF7
ATG101 ATG9A ATG9B ATIC ATP13A1 ATP13A3 ATP1B2 ATP1B3 ATP5F1A ATP5F1B ATP5F1C ATP5F1E ATP5IF1 ATP5MC1 ATP5MC3 ATP5MF ATP5MG ATP5MK ATP5PB ATP5PF ATP6AP1 ATP6V0A1 ATP6V1A ATP6V1B2 ATP6V1D
ATP6V1F ATP6V1G2 ATP7B ATP8A1 ATP8B3 ATPSCKMT ATR ATRAID ATRIP ATXN2L ATXN7L1 ATXN7L2 ATXN7L3 AURKA AURKAIP1 AURKB AVIL AXIN1 AZIN1 B2M B3GALNT2 B3GALT4 B3GAT3 B3GNT2 B4GALNT1
B4GALT3 B4GALT7 B9D2 BABAM2 BAD BAG2 BAG6 BAIAP3 BAK1 BANF1 BANP BARD1 BAX BAZ1A BAZ1B BAZ2A BBC3 BBIP1 BBLN BBS1 BCAT2 BCL2L12 BCL2L13 BCL2L2 BCL7B
BCL7C BCLAF1 BCS1L BET1L BFAR BIRC2 BIRC6 BIVM BKGD BLCAP BLM BLOC1S2 BLOC1S3 BLOC1S6 BLTP3A BLVRB BMP2K BNIP1 BNIP3 BNIP3L BOLA1 BOLA2 BOLA3 BORA BPGM
BRAT1 BRCA1 BRCA2 BRD2 BRD8 BRD9 BRICD5 BRMS1L BSCL2 BTAF1 BTBD10 BTBD19 BTBD9 BTD BTF3L4 BTG1 BTG2 BTK BUD13 BUD31 BZW1 BZW2 C11orf24 C11orf58 C11orf68
C11orf71 C12orf57 C12orf60 C14orf119 C14orf93 C15orf40 C16orf90 C17orf58 C18orf32 C19orf25 C19orf53 C19orf67 C19orf81 C1GALT1C1 C1orf174 C1orf35 C1orf50 C1orf56 C1orf74 C1QBP C2CD3 C2CD4A C2orf42 C2orf68 C2orf69
C2orf76 C5orf24 C5orf34 C6orf120 C6orf47 C6orf62 C7orf25 C8G C8orf82 C9orf43 CA1 CA2 CAB39L CACTIN CACYBP CALM1 CALM2 CALM3 CALR CALU CAMLG CAND1 CANX CAP1 CAPN10
CAPN7 CAPRIN1 CAPRIN2 CAPZA1 CARF CARS2 CASC3 CASP3 CASP9 CAT CBL CBLL1 CBX3 CBX5 CCDC117 CCDC17 CCDC174 CCDC28B CCDC47 CCDC51 CCDC62 CCDC71L CCDC77 CCDC78 CCDC88B
CCDC97 CCM2 CCNA2 CCNB1 CCNB1IP1 CCNC CCND2 CCNF CCNG1 CCNI CCNJ CCNK CCNL1 CCNL2 CCNQP1 CCNT1 CCNT2 CCNYL1 CCP110 CCRL2 CCT2 CCT3 CCT4 CCT5 CCT6A
CCT7 CCT8 CD151 CD24 CD2BP2 CD37 CD46 CD47 CD68 CDAN1 CDC14A CDC20 CDC25C CDC26 CDC27 CDC40 CDC42EP4 CDC42SE1 CDC45 CDC6 CDCA3 CDCA4 CDCA5 CDCA7 CDCA8
CDH24 CDIN1 CDK1 CDK11B CDK12 CDK13 CDK16 CDK17 CDK19 CDK2 CDK4 CDK6 CDK7 CDKL3 CDKN1B CDKN2AIP CDNF CDPF1 CDR2 CDS2 CDT1 CDV3 CENATAC CENPA CENPH
CENPO CENPU CEP20 CEP295 CEP350 CEP43 CEP44 CEP57 CEP63 CEP70 CEP76 CEP83 CEP85 CEP89 CEP95 CEP97 CERS1 CERS2 CETN3 CFAP141 CFAP53 CFAP68 CFB CFL1 CFLAR
CHAC2 CHCHD2 CHCHD5 CHD2 CHD4 CHEK1 CHKB CHMP2A CHMP7 CHORDC1 CHP1 CHRAC1 CHST14 CHTF18 CHTF8 CIAO1 CIAO2A CIAO2B CIC CIDEB CIPC CIRBP CIRSR CISD1 CISD2
CISH CITED2 CITED4 CKLF CKS1B CKS2 CLASP1 CLCN3 CLCN4 CLDN15 CLHC1 CLIC1 CLINT1 CLK1 CLK4 CLN3 CLN5 CLNS1A CLP1 CLPTM1 CLPX CLTA CLTC CLYBL CMAS
CMTR1 CMYA5 CNBD2 CNBP CNIH2 CNNM4 CNOT1 CNOT4 CNOT6L CNOT8 CNOT9 CNPPD1 CNPY2 CNPY3 CNST CNTD1 CNTF CNTROB COA3 COA4 COA5 COASY COL11A2 COL20A1 COLGALT1
COMMD1 COMMD10 COMTD1 COP1 COPA COPS3 COPS4 COPS5 COPS6 COPS7A COQ10A COQ3 COQ7 CORO2A COX10 COX15 COX16 COX17 COX18 COX20 COX5A COX5B COX6B2 COX7A1 COX7A2
CPD CPEB4 CPOX CPPED1 CPSF2 CPSF7 CPT1A CPT1C CR1L CRAT CREB1 CREB3 CREBL2 CREBRF CREG1 CRIP1 CRIP2 CRLF2 CRLF3 CRY2 CRYL1 CSDE1 CSE1L CSK CSNK1A1
CSNK1G2 CSNK2A1 CSPG5 CSPP1 CSTF1 CTBP1 CTBS CTC1 CTCF CTDNEP1 CTDP1 CTDSP1 CTDSPL2 CTNNB1 CTSE CTSK CTSW CTU1 CTXN1 CUL3 CUL4A CUL7 CUTC CWC25 CWF19L1
CYB561A3 CYB561D2 CYB5A CYB5D1 CYB5R1 CYB5R3 CYC1 CYP20A1 CYREN CYTH1 CYTH3 CZIB D2HGDH DALRD3 DANCR DAND5 DAP3 DAPK3 DAPP1 DARS1 DAXX DAZAP2 DBI DBP DCAF1
DCAF11 DCAF12 DCAF6 DCAF8 DCAKD DCDC2B DCK DCLRE1A DCPS DCTN4 DCTN6 DCTPP1 DDA1 DDAH2 DDB1 DDIAS DDIT3 DDIT4 DDRGK1 DDX10 DDX19A DDX21 DDX23 DDX24 DDX25
DDX39A DDX39B DDX3X DDX42 DDX5 DDX55 DDX56 DDX6 DEDD2 DEF6 DELE1 DENND4A DENND4B DERA DERL1 DERL2 DESI2 DET1 DGAT1 DGCR8 DHDDS DHFR DHODH DHPS DHRS11
DHRS13 DHRS7B DHX34 DHX9 DIAPH3 DIDO1 DIS3 DKC1 DLEU2 DLL3 DMTF1 DNAAF10 DNAAF2 DNAI7 DNAJA1 DNAJA3 DNAJB1 DNAJB14 DNAJB4 DNAJB6 DNAJB9 DNAJC19 DNAJC2 DNAJC28 DNAJC5
DNAJC8 DNAJC9 DNASE1 DNASE1L2 DNASE2 DND1 DNM1L DNM2 DNTTIP2 DPAGT1 DPH3 DPH5 DPH7 DPM2 DPP7 DQX1 DRAP1 DRC8 DRC9 DSTYK DTD2 DTL DTWD1 DTWD2 DTX2
DTX3 DTX3L DTYMK DUS3L DUSP1 DUSP11 DUT DVL2 DXO DYNC1H1 DYNC2I2 DYNLL1 DYNLRB1 DYNLT2 DYNLT4 DYRK3 DYRK4 E2F1 E2F2 E2F3 E2F4 E2F8 E4F1 EAPP EBAG9
ECD ECE2 ECH1 ECI1 ECM1 EDC4 EED EEF1A1 EEF1AKMT1 EEF1B2 EEF1G EFCAB11 EFCAB7 EGFL8 EGLN2 EGR1 EHBP1L1 EHMT2 EIF1 EIF1AD EIF1AX EIF2AK3 EIF2B1 EIF2B4 EIF2D
EIF2S1 EIF2S3 EIF3A EIF3B EIF3D EIF3E EIF3J EIF3K EIF4B EIF4E EIF4E2 EIF4EBP1 EIF4EBP3 EIF4G1 EIF4G2 EIF5 EIF5A EIF5B EIPR1 ELAC2 ELF1 ELK4 ELL ELL2 ELMO3
ELMOD3 ELOB ELOC ELOVL1 ELP2 ELP5 ELP6 EMC4 EMC7 EMC9 EME2 EMG1 EML3 EMSY ENDOG ENO1 ENO3 ENOPH1 ENTR1 ENTREP3 EP300 EP400 EPB41 EPC1 EPN1
EPOR EPRS1 ERAL1 ERCC3 ERCC6L2 ERG28 ERGIC2 ERH ERLIN1 ERMAP ERMARD ERO1A ERP27 ERP29 ERV3-1 ESCO2 ESYT2 ETF1 ETFB ETFBKMT ETFRF1 ETV3 EWSR1 EXD1 EXD2
EXO5 EXOC3 EXOC3L1 EXOC8 EXOSC3 EXOSC4 EXOSC6 EXOSC8 EZH2 F8A1 FAABTP FAAP100 FAAP24 FABP5 FADS1 FADS2 FAHD1 FAM117A FAM117B FAM131A FAM149B1 FAM162A FAM168A FAM174A FAM174C
FAM193A FAM209B FAM216A FAM219B FAM227B FAM234B FAM53C FAM76A FAM76B FAM89B FAM8A1 FAN1 FANCC FANCF FANCI FANCL FANCM FAR1 FARP2 FARSA FASN FASTKD3 FASTKD4 FASTKD5 FAU
FBL FBXL14 FBXL15 FBXL18 FBXL20 FBXL22 FBXL9P FBXO28 FBXO38 FBXO47 FBXO48 FBXO8 FBXW2 FBXW5 FBXW9 FCF1 FCHSD1 FDFT1 FDX2 FDXACB1 FECH FEM1A FEM1B FEM1C FEN1
FERMT3 FGF18 FGF19 FGFR1OP2 FHIP2A FHL3 FIZ1 FKBP15 FKBP2 FKBP3 FKBP7 FKBP8 FLACC1 FLAD1 FLCN FLNA FLNB FLOT1 FLT3LG FMC1 FNBP1 FNBP4 FNTA FNTB FOCAD
FOS FOXK2 FOXO4 FOXRED1 FOXRED2 FRAT2 FRRS1 FRYL FTL FTSJ3 FUBP1 FUS FUT8 FUZ FXN FYCO1 FYRD1 FZD5 FZD7 FZR1 G3BP1 GAB2 GABARAP GABARAPL2 GABPA
GABPB1 GABPB2 GADD45A GADD45B GADD45G GADD45GIP1 GAL3ST1 GALC GAMT GANAB GANC GAPDH GAR1 GART GATA1 GATA2 GATC GBE1 GCDH GCN1 GDF1 GEMIN2 GEMIN6 GET4 GFI1B
GFM2 GFPT1 GGA1 GGNBP1 GGNBP2 GHRL GIN1 GIT1 GIT2 GLA GLB1L GLCCI1 GLMP GLO1 GLRX GLRX5 GLS GLUD1 GLUL GLYCTK GMDS GMEB2 GMFG GMIP GMNN
GMPPA GMPPB GMPR2 GMPS GNA13 GNAI2 GNAI3 GNAS-AS1 GNB1L GNG3 GNG5 GNL3 GOLGA7 GOLPH3L GON4L GON7 GOT1 GP1BA GP5 GPAA1 GPALPP1 GPATCH11 GPATCH2L GPATCH3 GPBP1L1
GPHN GPN2 GPN3 GPR137 GPR146 GPR151 GPR155 GPR180 GPR19 GPR65 GPS1 GPS2 GPSM3 GPX1 GPX4 GRAMD4 GRB2 GRIK5 GRIN3B GRK4 GRPEL1 GSK3A GSK3B GSPT1 GSR
GSTCD GSTT2 GTF2A1 GTF2A2 GTF2B GTF2E1 GTF2F1 GTF2H3 GTF2IRD2 GTF3A GTF3C2 GTF3C6 GTPBP2 GTPBP4 GTPBP6 GTPBP8 GTSE1 GUCD1 GUSB GXYLT1 GZMM H1-1 H1-3 H1-4 H1-5
H1-6 H2AC1 H2AC11 H2AC13 H2AC14 H2AC15 H2AC20 H2AC21 H2AC25 H2AC4 H2AC6 H2AC7 H2AX H2AZ1 H2BC1 H2BC13 H2BC14 H2BC15 H2BC17 H2BC21 H2BC26 H2BC27P H2BC4 H2BC6 H2BC7
H2BC9 H2BP2 H3-3A H3C10 H3C2 H3C3 H3C6 H3C7 H3C8 H4C1 H4C11 H4C12 H4C13 H4C14 H4C16 H4C3 H4C4 H4C6 HACD2 HACL1 HACL2 HADHA HADHB HAGH HAGHL
HAMP HAPSTR1 HARS1 HARS2 HAUS2 HAUS3 HAUS4 HAUS6 HAUS8 HAX1 HBP1 HBQ1 HCFC1 HCFC1R1 HDAC7 HDGF HDHD2 HDLBP HEATR5B HECTD4 HECW1 HEMGN HERPUD1 HES1 HES6
HEXIM1 HGS HHEX HIBCH HIF3A HIGD1A HIGD2A HILPDA HIPK1 HIRIP3 HIVEP1 HJURP HK2 HLA-A HLA-DMA HMBS HMG20A HMGA1 HMGB1 HMGB2 HMGCR HMGN2 HMGN5 HMGXB3 HNRNPA0
HNRNPA1 HNRNPA2B1 HNRNPA3 HNRNPC HNRNPD HNRNPDL HNRNPH1 HNRNPH2 HNRNPK HNRNPL HNRNPLL HNRNPM HNRNPR HNRNPU HNRNPUL1 HNRNPUL2 HOXB13 HOXC5 HOXC6 HP1BP3 HPRT1 HPS6 HSD17B12 HSD17B7 HSD17B8
HSD3B7 HSP90AA1 HSP90B1 HSPA13 HSPA14 HSPA2 HSPA4 HSPA5 HSPA8 HSPB6 HSPB9 HSPD1 HSPE1 HTATIP2 HTRA4 HUWE1 HYAL3 HYLS1 HYPK IARS1 IBA57 IBTK ICAM1 ICMT ID1
IDH1 IDH3B IDH3G IDI1 IDUA IER2 IER3 IER5 IFFO1 IFI30 IFI35 IFNAR1 IFNAR2 IFNGR1 IFNGR2 IFRD1 IFRD2 IFT172 IFT38 IFT56 IFT80 IGF2BP1 IGFLR1 IGSF8 IK
IKZF1 IL10RB IL11RA IL18BP IL18R1 IL4 IL40 IL4I1 ILF2 ILF3 ILKAP IMMT IMP3 IMPACT IMPDH2 INAFM1 INCENP ING1 ING2 ING3 ING4 ING5 INKA1 INO80 INO80B
INO80D INO80E INPP5D INPP5K INTS12 INTS13 INTS2 INTS3 INTS5 INTS6 INTS6L INTS7 IPMK IPO5 IPO8 IRF2BP2 IRF3 IRF7 IRF9 IRGM IRGQ IRS2 ISCA1 ISCA2 ISG20
ISOC2 ISY1 ITFG2 ITGA4 ITGB1BP2 ITGB3BP ITPA ITPKA ITPKC ITPR1 ITSN2 IVNS1ABP IWS1 IZUMO1 JADE1 JMJD6 JMJD7 JMJD8 JPT1 JPT2 JTB JUNB JUND KANSL1 KANSL2
KAT14 KAT2A KAT7 KAT8 KAZALD1 KBTBD3 KBTBD4 KCNK5 KCNK7 KCNQ1OT1 KCTD20 KDM3A KDM3B KDM4A KDM4B KDM5A KDM8 KDSR KEAP1 KGD4 KHDC4 KHK KHSRP KIF11 KIF18A
KIF20A KIF20B KIF21B KIF23 KIF24 KIF2C KIFBP KIN KIT KLF1 KLF10 KLF13 KLF16 KLF6 KLF9 KLHDC9 KLHL23 KLHL28 KMT2E KMT5A KMT5C KNL1 KNTC1 KPNA2 KPNA4
KPNB1 KPTN KRCC1 KXD1 KYAT1 LACTB2 LAMTOR1 LAMTOR2 LAMTOR4 LAPTM5 LARP4B LARP7 LARS1 LAS1L LAT2 LBR LCMT2 LCT LDB1 LDHA LDLR LEMD2 LENG1 LENG8 LENG9
LEPROT LETM2 LGALS1 LGALS8 LGALS9 LHB LIAS LIMD2 LIMK2 LIN37 LIN7B LIN7C LMAN1L LMBR1 LMBR1L LMBRD1 LMF1 LMF2 LMLN LMNA LMNTD2 LNPEP LNX2 LOC100129361 LOC100129924
LOC100130705 LOC101929469 LOC102288414 LOC646862 LOC648044 LONRF1 LPAR2 LPIN1 LPL LPXN LRCH4 LRP10 LRRC14 LRRC14B LRRC24 LRRC28 LRRC45 LRRC47 LRRC57 LRRC73 LRRC8A LRTOMT LSG1 LSM12 LSM14A
LSM2 LSM3 LSM4 LSMEM1 LUC7L LUC7L2 LUC7L3 LY96 LYL1 LYPLA2 LYRM2 LYSET LYSMD1 LZTR1 LZTS2 M6PR MACO1 MAD1L1 MAD2L1 MAD2L1BP MADD MAEA MAF1 MAFF MAGEB3
MAGOH MAK16 MALAT1 MAML1 MAN1B1 MAN2B1 MAN2C1 MANBAL MANF MAOA MAP1S MAP2K2 MAP3K11 MAP3K12 MAP3K6 MAP3K7 MAP4K1 MAPDA MAPK1 MAPK14 MAPK6 MAPK8IP1 MAPK8IP3 MAPRE1 MARCHF3
MARCHF6 MARCHF7 MARS1 MARS2 MASP2 MASTL MAT2A MAT2B MATR3 MAU2 MAZ MBD1 MBD3 MBD6 MBNL1 MBOAT7 MBTPS1 MC1R MCAT MCCC2 MCL1 MCM4 MCM5 MCM6 MCM7
MCTS2 MDC1 MDH2 MDK MDM4 MDN1 MDP1 ME2 MED14 MED16 MED21 MED29 MED6 MEF2D MEMO1 MEN1 MEPCE METAP1D METTL16 METTL17 METTL23 METTL3 MEX3C MEX3D MFAP1
MFF MFSD11 MFSD12 MFSD2B MGA MGARP MGAT2 MGAT4B MGME1 MIA2 MICOS13 MICU3 MIDN MIF MIF4GD MINDY1 MIPOL1 MIR106B MIR126 MIR130B MIR141 MIR144 MIR146B MIR17 MIR17HG
MIR18A MIR191 MIR19A MIR200C MIR20A MIR21 MIR210 MIR219A1 MIR22HG MIR23A MIR24-2 MIR25 MIR27A MIR296 MIR298 MIR301B MIR3064 MIR339 MIR345 MIR423 MIR424 MIR425 MIR451A MIR503 MIR542
MIR615 MIR7-1 MIR762 MIR92A1 MIR93 MIRLET7I MIS12 MIX23 MKI67 MKKS MLEC MLLT10 MLLT11 MLST8 MLX MMAA MMACHC MMP14 MNMIP1 MNS1 MNT MOAP1 MOB1A MOB1B MOB4
MOGS MORF4L1 MOSPD3 MPC2 MPDU1 MPG MPHOSPH8 MPHOSPH9 MPLKIP MPP7 MPPE1 MPV17 MPV17L2 MRFAP1 MRI1 MRM1 MRM2 MRNIP MRPL1 MRPL12 MRPL15 MRPL17 MRPL18 MRPL24 MRPL41
MRPL43 MRPL45 MRPL48 MRPL49 MRPL50 MRPL51 MRPL52 MRPL53 MRPL57 MRPS14 MRPS16 MRPS21 MRPS28 MRPS34 MRPS35 MRS2 MSH2 MSH3 MSH4 MSH5 MSH6 MSL1 MSL3 MSMO1 MST1
MSTO1 MTA2 MTA3 MTCH2 MTERF1 MTERF3 MTERF4 MTF1 MTF2 MTFP1 MTFR2 MTG1 MTHFD1L MTHFSD MTIF2 MTMR10 MTMR12 MTMR4 MTOR MTRF1 MTRFR MTRR MTTP MTX1 MUS81
MUTYH MYBBP1A MYBL1 MYC MYG1 MYL4 MYL6 MYL6B MYO15A MYO19 MYO1G MYO9B MZT1 MZT2A N4BP2 NAA10 NAA16 NAA35 NAA38 NAA50 NAA80 NAB2 NABP1 NABP2 NACA
NADK NADK2 NAGA NAGK NAMPT NANP NAP1L4 NAPRT NARF NARS1 NARS2 NASP NAT10 NAT14 NAT8 NAXE NBN NBR1 NCAPD2 NCAPD3 NCAPH NCAPH2 NCK2 NCKAP1L NCLN
NCOA2 NCOA4 NCSTN NDEL1 NDST2 NDUFA13 NDUFA2 NDUFA3 NDUFA6 NDUFA7 NDUFAF3 NDUFB10 NDUFB11 NDUFB2 NDUFB4 NDUFB9 NDUFS1 NDUFS2 NDUFS3 NDUFV3 NECAB3 NEDD4 NEDD8 NEIL1 NEK1
NEK7 NEK8 NEK9 NELFA NELFB NEMF NEURL3 NEURL4 NFATC3 NFE2 NFE2L1 NFE2L2 NFKB2 NFKBIA NFKBIL1 NFRKB NFS1 NFYA NFYB NGDN NHERF1 NHLRC2 NHP2 NIBAN3 NIT1
NKIRAS1 NKPD1 NKTR NME2 NME3 NOA1 NOL10 NOL12 NOL7 NOLC1 NOP10 NOP14 NOP16 NOP2 NOP53 NOP56 NOP58 NOSIP NOVA1 NPB NPC2 NPFF NPM1 NPM3 NPPA
NPRL2 NPTN NQO1 NRAP NRAS NRDC NRDE2 NRM NRROS NSA2 NSRP1 NSUN3 NSUN4 NSUN6 NT5C NT5C3A NT5DC3 NTAN1 NTN3 NUB1 NUBP1 NUBP2 NUCKS1 NUCLEOLIN NUDT1
NUDT17 NUDT19 NUDT2 NUDT22 NUDT6 NUDT9 NUFIP1 NUFIP2 NUMB NUP107 NUP155 NUP210L NUP50 NUP54 NUP58 NUP62 NUP88 NUSAP1 NUTF2 NVL NXF1 NXPE4 OARD1 OAT OAZ1
OBI1 OCEL1 ODAD4 ODC1 ODF2L ODR4 OGDH OGFR OGG1 OIP5 OLA1 OMA1 OPA3 ORAI3 ORC1 ORC5 ORC6 ORMDL1 ORMDL3 OS9 OSBP OSBPL7 OSCAR OSCP1 OSGEP
OSM OST4 OTUB1 OTUD4 OTUD6B OVCA2 OVGP1 OXA1L OXNAD1 P2RX2 P2RX3 P2RX4 P3H1 P4HA1 P4HB PA2G4 PABPC1 PABPC4 PABPN1 PABPN1L PACC1 PAF1 PAFAH1B3 PAGR1 PAICS
PAIP2 PALS1 PAM16 PAN2 PAPSS1 PAQR6 PAQR7 PARD6A PARP16 PARP9 PARS2 PATZ1 PAXBP1 PAXIP1 PBRM1 PBX2 PCBP1 PCBP2 PCDH7 PCF11 PCID2 PCIF1 PCM1 PCMT1 PCMTD1
PCNA PCNP PCNT PCNX3 PCYT1A PCYT2 PDAP1 PDCD11 PDCD2 PDCD2L PDCD6 PDCD7 PDE6D PDF PDHB PDHX PDIA4 PDK1 PDSS1 PDXP PEAK1 PEG3 PET117 PEX11B PEX12
PEX13 PEX16 PEX6 PFAS PFDN2 PFDN5 PFKFB1 PFKFB4 PFKL PFKM PFKP PFN1 PGAM1 PGAM2 PGGHG PGK1 PGLS PGM2 PGP PGRMC1 PGS1 PHB1 PHB2 PHETA1 PHETA2
PHF1 PHF10 PHF12 PHF23 PHF5A PHIP PHKG1 PHKG2 PHTF1 PHYKPL PI4K2A PI4KB PIAS4 PIBF1 PICALM PIDD1 PIGL PIGO PIGQ PIGV PIGW PIH1D1 PIK3R1 PIK3R2 PIK3R3
PIKFYVE PIM1 PIP4K2C PIP4P1 PIP5K1A PIP5K1B PIP5KL1 PITHD1 PITPNB PITPNC1 PITRM1 PJA2 PKD2L2 PKLR PKM PKN2 PKN3 PKP2 PLA2G12A PLA2G6 PLAGL2 PLEK PLEKHA2 PLEKHA3 PLEKHA4
PLEKHJ1 PLEKHN1 PLK1 PLK4 PLPP5 PLSCR1 PLSCR3 PMEL PMF1 PML PMPCA PMS1 PNISR PNKP PNLDC1 PNMA1 PNN PNO1 PNP PNPLA2 PNPLA6 PNPLA7 PNPLA8 PNPO PNRC1
PNRC2 POC1A POFUT1 POFUT4 POGLUT2 POLA1 POLD1 POLD3 POLDIP3 POLE POLE3 POLE4 POLG2 POLI POLM POLN POLR1C POLR1D POLR2A POLR2B POLR2G POLR2L POLR3D POLR3E POLR3GL
POLR3K POMT1 PON2 PON3 POP7 POR POU2F1 PPAN PPARD PPARGC1B PPAT PPCDC PPCS PPIA PPID PPIH PPIL2 PPIP5K2 PPM1A PPM1D PPM1G PPME1 PPOX PPP1CA PPP1CB
PPP1CC PPP1R11 PPP1R12C PPP1R14B PPP1R15A PPP1R15B PPP1R21 PPP1R35 PPP1R8 PPP1R9B PPP2CA PPP2R1A PPP2R3C PPP2R5A PPP4C PPP4R3A PPP4R3B PPP5C PPRC1 PRADC1 PRAMEF8 PRCP PRDM11 PRDX1 PRDX2
PRDX5 PRDX6 PRELID1 PRIM2 PRIMPOL PRKAG1 PRKAR2B PRKDC PRKG1 PRMT1 PRMT2IP PRMT3 PRMT5 PRMT7 PRNP PROB1 PRORP PRPF3 PRPF31 PRPF38A PRPF38B PRPF4 PRPF40A PRPF6 PRPF8
PRR11 PRR12 PRR13 PRR14 PRR14L PRRC2A PRRG2 PRRT2 PRSS42P PRSS53 PRUNE1 PSAT1 PSD PSEN1 PSEN2 PSMA1 PSMA4 PSMA6 PSMA7 PSMB1 PSMB10 PSMB2 PSMB3 PSMB4 PSMC2
PSMC5 PSMD2 PSMD4 PSME4 PSMG1 PSMG2 PSPC1 PSPH PSPN PTBP1 PTDSS1 PTEN PTGER1 PTGER4 PTGES3 PTGR2 PTGR3 PTMA PTP4A1 PTP4A2 PTPA PTPN12 PTPN2 PTPN23 PTPN7
PTPRA PTPRCAP PTPRE PTPRVP PTRH2 PTRHD1 PUF60 PUM1 PUM2 PUM3 PURB PUS1 PUS10 PUS3 PUSL1 PWP2 PXMP2 PXMP4 PYCARD PYCR2 PYGO2 PYM1 PYROXD2 QARS QPCTL
QRICH1 QTRT1 R3HDM1 RAB11FIP3 RAB18 RAB1A RAB21 RAB24 RAB27A RAB33B RAB3A RAB5B RAB5C RAB6A RAB7B RABEPK RABGAP1L RABGEF1 RABIF RABL3 RAC1 RAC2 RACK1 RAD23A RAD50
RAD51 RAD51B RAD54B RAD9A RAD9B RAF1 RALBP1 RAN RANBP10 RANBP2 RANGAP1 RAP2A RAPGEF6 RASL10A RASSF7 RAVER1 RBBP4 RBBP5 RBBP7 RBKS RBL1 RBM10 RBM12B RBM14 RBM15
RBM19 RBM22 RBM25 RBM26 RBM3 RBM33 RBM38 RBM39 RBM4 RBM42 RBM43 RBM4B RBM5 RBM7 RBM8A RBMX RBMXL1 RBX1 RC3H2 RCC2 RCCD1 RCHY1 RCL1 RCOR1 RCOR3
RDH11 RDM1 REC8 RECQL4 RELA RELT RETREG2 RETSAT REV1 REX1BD REXO2 RFC4 RFFL RFNG RFT1 RFX1 RFX3 RGL2 RGS1 RGS10 RHAG RHBDD1 RHBDD3 RHBDL1 RHOA
RHOF RHOG RHOT2 RIC8A RIMOC1 RING1 RIPK1 RIPOR1 RIT1 RMI1 RMND5B RNASE6 RNASEH2A RNASEH2B RNASEH2C RND1 RNF10 RNF113A RNF123 RNF135 RNF145 RNF146 RNF149 RNF151 RNF167
RNF168 RNF181 RNF208 RNF34 RNF4 RNF41 RNF44 RNF5 RNFT1 RNPC3 RNPS1 RNU11 RNU12 ROGDI ROM1 ROMO1 RPAIN RPAP1 RPF1 RPF2 RPIA RPL10 RPL10A RPL11 RPL13
RPL14 RPL15 RPL17 RPL18 RPL19 RPL21 RPL22L1 RPL23 RPL23A RPL24 RPL26 RPL27 RPL27A RPL28 RPL30 RPL32 RPL34 RPL35 RPL35A RPL36 RPL36A RPL36AL RPL37 RPL37A RPL38
RPL39 RPL4 RPL41 RPL5 RPL6 RPL7 RPL9 RPLP0 RPLP1 RPLP2 RPP25L RPP38 RPRD2 RPS10 RPS11 RPS13 RPS14 RPS15 RPS15A RPS16 RPS17 RPS18 RPS19 RPS2 RPS20
RPS21 RPS23 RPS24 RPS25 RPS26 RPS27A RPS28 RPS3A RPS4X RPS5 RPS6 RPS6KA5 RPS7 RPS8 RPS9 RPSA RPUSD1 RPUSD3 RRAGA RRM1 RRM2B RRN3 RRP36 RRP7A RRP8
RRS1 RSBN1 RSBN1L RSF1 RSL1D1 RSPH6A RSRC2 RUFY1 RUMY1 RUSC1 RUSF1 RWDD1 RXFP4 RXRB S100PBP SAC3D1 SACK1E SACM1L SAMD1 SAMD10 SAMD14 SAMD4B SAMHD1 SAMM50 SAMSN1
SAMTOR SAP18 SAP30 SAPCD2 SARAF SARS1 SART1 SAXO6 SAYSD1 SBDS SCAF8 SCAMP3 SCAMP4 SCAND1 SCARNA13 SCARNA2 SCD5 SCFD1 SCFD2 SCG5 SCNM1 SCO2 SCRIB SCRN3 SCRT1
SDE2 SDF2L1 SDHAF1 SDHAF2 SDHD SDR39U1 SEC11C SEC14L1 SEC23A SEC23B SEC24C SEC31A SEC61A1 SEC61B SECISBP2 SEH1L SELENBP1 SELENOH SELENOI SELENOK SELENOO SELENOS SELENOW SENP1 SEPHS2
SEPTIN2 SERBP1 SERF2 SERINC3 SERINC4 SERINC5 SERPINB6 SERPINE1 SERTAD1 SERTAD3 SESN2 SET SETD1A SETD1B SETD3 SETD5 SETD6 SETDB2 SF1 SF3A2 SF3B1 SF3B2 SF3B4 SF3B5 SFPQ
SFT2D2 SFXN4 SGF29 SGO1 SH2B1 SH2B3 SH3BGRL3 SH3BP1 SHARPIN SHC1 SHCBP1L SHD SHKBP1 SHLD2 SHOC2 SIGMAR1 SIPA1L1 SIRT4 SIRT7 SIX5 SKA2 SKA3 SKAP2 SKP1 SLBP
SLC10A3 SLC10A7 SLC16A1 SLC16A13 SLC17A9 SLC18A1 SLC19A1 SLC19A2 SLC1A5 SLC20A1 SLC22A5 SLC23A3 SLC25A1 SLC25A10 SLC25A11 SLC25A12 SLC25A17 SLC25A21 SLC25A22 SLC25A28 SLC25A29 SLC25A3 SLC25A30 SLC25A36 SLC25A39
SLC25A4 SLC25A42 SLC25A5 SLC26A1 SLC26A10P SLC26A2 SLC2A1 SLC30A10 SLC30A9 SLC31A1 SLC33A1 SLC33A2 SLC35A4 SLC35B1 SLC35B2 SLC35C1 SLC35D2 SLC37A4 SLC38A2 SLC39A10 SLC39A6 SLC39A7 SLC39A9 SLC3A2 SLC40A1
SLC41A1 SLC43A2 SLC44A4 SLC48A1 SLC50A1 SLC5A5 SLC5A6 SLC71A1 SLC75A1 SLC7A1 SLC7A5 SLC7A6OS SLC7A8 SLC9A1 SLC9A8 SLIRP SLITRK5 SLX1B SLX4IP SMARCAL1 SMARCC1 SMARCD2 SMC2 SMC3 SMC4
SMCR8 SMDT1 SMG1 SMG5 SMG9 SMIM1 SMIM3 SMIM5 SMNDC1 SMOC1 SNAPC2 SNAPC5 SNAPIN SNF8 SNHG1 SNHG10 SNHG12 SNHG4 SNHG5 SNHG6 SNHG7 SNHG8 SNHG9 SNORA16A SNORA17A
SNORA17B SNORA20 SNORA21 SNORA24 SNORA26 SNORA28 SNORA2C SNORA31 SNORA33 SNORA3A SNORA41 SNORA44 SNORA52 SNORA5C SNORA61 SNORA62 SNORA64 SNORA65 SNORA68 SNORA69 SNORA70 SNORA74A SNORA78 SNORA7A SNORA81
SNORD104 SNORD11 SNORD110 SNORD111 SNORD12 SNORD15A SNORD15B SNORD17 SNORD19 SNORD1A SNORD1B SNORD1C SNORD22 SNORD23 SNORD35A SNORD35B SNORD37 SNORD38A SNORD42A SNORD42B SNORD43 SNORD45B SNORD45C SNORD47 SNORD4A
SNORD52 SNORD53 SNORD55 SNORD57 SNORD58B SNORD61 SNORD65 SNORD66 SNORD68 SNORD69 SNORD7 SNORD72 SNORD73A SNORD73B SNORD82 SNORD87 SNORD88A SNORD88C SNORD89 SNORD91A SNORD93 SNORD95 SNORD96A SNORD99 SNRNP200
SNRNP35 SNRNP40 SNRPA SNRPD2 SNRPD3 SNRPG SNU13 SNUPN SNW1 SNX1 SNX14 SNX17 SNX5 SOAT2 SOD1 SOFU1 SON SOX15 SP1 SP2 SP3 SPACA4 SPAG7 SPAG9 SPATA1
SPATA2L SPCS3 SPHK2 SPIB SPMAP1 SPN SPNS2 SPOP SPRED2 SPRTN SPSB2 SPSB3 SPTB SPTLC2 SPTSSA SPTY2D1 SQLE SQSTM1 SRA1 SRD5A3 SREBF1 SREBF2 SRGAP2 SRM SRP19
SRP54 SRPK2 SRPK3 SRPRA SRRM1 SRRM2 SRRT SRSF1 SRSF10 SRSF2 SRSF3 SRSF4 SRSF5 SRSF6 SRSF7 SRSF9 SS18L1 SSBP3 SSMEM1 SSNA1 SSR4 SSRP1 SSU72 ST3GAL4 ST3GAL5
ST3GAL6 ST7 ST7L ST8SIA4 STAG1 STAG2 STAR STARD3 STARD4 STAT2 STAT6 STIL STIM1 STK11 STK16 STK17B STK38 STK38L STK40 STMN1 STOML2 STPG4 STRA13 STRADA STRADB
STRIP1 STRN STRN3 STT3A STT3B STUB1 STX5 STYXL1 SUCO SUGCT SUGP1 SUGP2 SUGT1 SUMF2 SUMO1 SUMO2 SUMO3 SUPT16H SUPT4H1 SUPT5H SUPV3L1 SURF6 SUSD1 SUSD6 SUV39H2
SUZ12 SV2A SWSAP1 SWT1 SYCE2 SYF2 SYNGR2 SYNGR3 SYNGR4 SYNJ2BP SYNRG SYTL1 SYVN1 TAB1 TACC3 TADA3 TAF10 TAF12 TAF13 TAF15 TAF1D TAF4 TAF5 TAF7 TAGAP
TAGLN2 TAL1 TALDO1 TANGO2 TAOK1 TAPBP TARBP2 TARDBP TARS2 TAS1R3 TASP1 TATDN1 TBC1D10C TBC1D13 TBC1D15 TBC1D17 TBC1D24 TBCE TBK1 TBP TBX6 TCEA1 TCEANC2 TCF25 TCF3
TCP1 TCTA TDP1 TDP2 TDRD3 TECR TEDC2 TEFM TEKTIP1 TENT2 TENT4A TEP1 TERC TERF1 TEX19 TEX30 TEX9 TFAP4 TFB1M TFB2M TFDP1 TFPT TFR2 TFRC TGFB1
TGFBRAP1 THADA THAP1 THAP12 THAP2 THAP6 THBS3 THOC5 THOC6 THRA THRAP3 THTPA THUMPD1 THUMPD3 TIAL1 TICAM1 TIGD3 TIMCC TIMELESS TIMM10B TIMM17A TIMM21 TIMM29 TIMM50 TIMM8B
TIMMDC1 TIMP3 TINF2 TIPIN TIPRL TK1 TK2 TKFC TKT TLCD1 TLCD4 TLE3 TLE4 TLK2 TLL2 TLN1 TLNRD1 TM2D3 TM7SF2 TM9SF2 TMA7 TMBIM6 TMC6 TMC8 TMCO1
TMCO4 TMCO6 TMED1 TMED10 TMED7 TMEM106A TMEM107 TMEM116 TMEM123 TMEM126A TMEM126B TMEM127 TMEM129 TMEM138 TMEM143 TMEM144 TMEM14C TMEM150A TMEM167A TMEM167B TMEM170B TMEM177 TMEM179B TMEM183A TMEM208
TMEM209 TMEM219 TMEM222 TMEM223 TMEM230 TMEM238 TMEM250 TMEM258 TMEM41B TMEM42 TMEM59 TMEM64 TMEM67 TMEM69 TMEM79 TMEM87A TMEM88 TMEM91 TMEM97 TMF1 TMPO TMT1A TMTC4 TMX3 TMX4
TNFAIP2 TNFRSF13B TNFSF9 TNKS2 TNPO2 TNPO3 TNRC6B TNRC6C TOB1 TOB2 TOE1 TOGARAM1 TOLLIP TOMM20 TOMM34 TOMM40 TOMM40L TOMM6 TOMM70 TOP2A TOP3A TOPBP1 TOPORS TOR1AIP1 TOR1AIP2
TOR1B TOR4A TP53 TP53INP1 TP53RK TPK1 TPP2 TPR TPRG1L TPRKB TPT1 TPX2 TRA2A TRA2B TRAF7 TRAK2 TRAPPC1 TRAPPC12 TRAPPC13 TRAPPC14 TRAPPC4 TRAPPC6A TREML2 TREX1 TRIAP1
TRIB3 TRIM11 TRIM14 TRIM23 TRIM25 TRIM27 TRIM28 TRIM35 TRIM41 TRIM56 TRIM59 TRIM7 TRIM8 TRIP11 TRIP13 TRMO TRMT1 TRMT10A TRMT11 TRMT112 TRMT1L TRMT61A TRMT61B TRNAU1AP TROAP
TRPM7 TRPT1 TSACC TSEN34 TSHZ1 TSLIG1 TSLIG2 TSLIG3B TSNAXIP1 TSPAN31 TSPAN32 TSPAN4 TSPO2 TSPOAP1 TSPYL1 TSPYL3 TSSC4 TSSK4 TSSK6 TTC14 TTC23 TTC27 TTC29 TTC33 TTC36
TTC39A TTC9C TTI2 TTLL12 TTLL3 TTLL5 TTYH2 TUBA1B TUBA1C TUBB TUBB4B TUBGCP6 TUFM TULP4 TUSC2 TUT1 TWNK TXN TXNDC11 TXNDC12 TXNDC9 TXNIP TXNL1 TXNL4A TYK2
TYMS TYW1 TYW2 U2AF2 U2SURP UAP1 UBA52 UBA7 UBAC2 UBALD1 UBALD2 UBAP2 UBB UBE2C UBE2D3 UBE2E3 UBE2F UBE2G1 UBE2G2 UBE2M UBE2N UBE2R2 UBE2S UBE2T UBE2V1
UBE2V2 UBE2W UBE2Z UBE3A UBE4A UBL7 UBN2 UBOX5 UBP1 UBQLN4 UBR4 UBR5 UBR7 UBTF UBXN2A UBXN4 UBXN7 UBXN8 UCK2 UCKL1 UCP2 UFC1 UFD1 UFSP1 UGCG
UHRF1 UNC13D UNC50 UNC5CL UNK UNKL UPF2 UPF3A UPF3B UQCC1 UQCC3 UQCC4 UQCC5 UQCR11 URGCP URM1 USE1 USF2 USP1 USP11 USP14 USP16 USP29 USP39 USP42
USP48 USP5 USP8 USPL1 UTP14A UTP14C UTP3 UTP4 UTP6 UXS1 UXT VAMP1 VAMP2 VAMP4 VAMP5 VAMP8 VARS1 VARS2 VASP VAT1 VCL VCPIP1 VCPKMT VDAC1 VDAC2
VEGFA VGLL4 VIPAS39 VKORC1L1 VMP1 VPS13A VPS13B VPS13C VPS26B VPS26C VPS28 VPS29 VPS35 VPS45 VPS4B VPS52 VPS8 VRK1 VRK3 VTI1B VWA7 VWCE WARS1 WASF1 WBP1
WBP11 WBP2 WBP4 WDR12 WDR19 WDR25 WDR27 WDR37 WDR38 WDR4 WDR45B WDR48 WDR5 WDR55 WDR5B WDR6 WDR62 WDR7 WDR73 WDR76 WDR77 WDR83 WDR89 WFIKKN1 WHR1
WIPI2 WNK1 WNK4 WRAP53 WSB1 WTAP WWP2 XBP1 XPC XPNPEP1 XPO1 XPOT XRCC3 XRCC4 XRCC5 XRN2 YARS1 YARS2 YBX1 YBX3 YIF1B YIPF2 YIPF3 YIPF5 YJU2
YME1L1 YOD1 YWHAE YWHAG YWHAQ YY1 ZBTB1 ZBTB11 ZBTB2 ZBTB21 ZBTB25 ZBTB3 ZBTB40 ZBTB44 ZBTB5 ZBTB7A ZBTB7B ZBTB9 ZC3H10 ZC3H4 ZC3H7A ZC3H8 ZC3HAV1 ZCCHC10 ZCCHC17
ZCCHC7 ZCCHC9 ZCWPW1 ZDHHC12 ZDHHC17 ZDHHC5 ZDHHC8 ZER1 ZFAND2A ZFAND2B ZFAND5 ZFC3H1 ZFP1 ZFP28 ZFP36 ZFP36L1 ZFP36L2 ZFP62 ZFP64 ZFP91 ZFPL1 ZFYVE21 ZFYVE26 ZGRF1 ZKSCAN5
ZMAT2 ZMPSTE24 ZMYND12 ZMYND8 ZNF14 ZNF142 ZNF143 ZNF146 ZNF18 ZNF189 ZNF205 ZNF207 ZNF219 ZNF263 ZNF274 ZNF280D ZNF292 ZNF335 ZNF341 ZNF383 ZNF384 ZNF394 ZNF397 ZNF407 ZNF408
ZNF410 ZNF414 ZNF420 ZNF426 ZNF438 ZNF473 ZNF48 ZNF512B ZNF513 ZNF524 ZNF526 ZNF565 ZNF574 ZNF585A ZNF592 ZNF597 ZNF609 ZNF627 ZNF628 ZNF646 ZNF667 ZNF668 ZNF669 ZNF687 ZNF691
ZNF703 ZNF706 ZNF729 ZNF746 ZNF799 ZNF800 ZNF821 ZNF878 ZNF91 ZNF93 ZNFX1 ZNG1A ZNHIT2 ZNRF2 ZPBP ZPBP2 ZPR1 ZRANB2 ZRANB3 ZSCAN10 ZSWIM3 ZSWIM8 ZWILCH ZWINT ZZZ3
